# PD005083

Organism: Homo sapiens
Source: Probes & Drugs

Targets (4):
- F2 (coagulation factor II, thrombin): biochemical pActivity 8.38
- PRSS1 (serine protease 1): biochemical pActivity 6.6
- PRSS2 (serine protease 2): biochemical pActivity 6.6
- PRSS3 (serine protease 3): biochemical pActivity 6.6
